Organism: Homo sapiens
Source: ChEA3 tissue library, liver
Content: genes co-expressed with the factor in samples of this tissue

Co-expressed genes (300):
CTC-412M14.6, BMS1P11, MB, RP11-586E1.1, RP13-685P2.8, KLF3P2, PDCL3P3, UBTFL3, FAM166AP2, AC012306.2, AE000661.36, B3GNTL1P1, AC117490.2, IL22, RP11-603J24.7, OR10AH1P, DEFT1P2, MYOZ2, UQCRBP2, RP4-630J13.1, UBTFL6, RPL36AP29, FAM90A12, RP11-108B14.1, MARK2P10,
MYL2, RP11-667M19.1, KCNJ1, BMS1P9, NDUFA3P3, RP11-1109M24.7, BMS1P13, VDAC3P1, CA6, PDSS1P2, RP11-544M22.3, AC013403.13, GABRA4, RPL21P119, RP4-631H13.4, CDKL3, EFCAB9, CAMKMT, RP11-29O13.1, EEF1A1P1, CACNA1G, PCSK2, RP3-343K2.4, LAMTOR3P2, AC083855.5,
RP5-1073F15.1, RP11-452D2.1, VENTXP2, AC000111.4, CDRT15P2, RP5-827A12.2, RP11-156G14.6, AC092580.1, ISM1, PIGCP2, STMN4, CSRP3, DMP1, CACNA1I, TMEM174, RP11-567O18.1, AC072052.7, PANX3, MEPE, KRTAP6-2, STYXL2, RP11-304F15.5, SNRPEP5, RPS7P1, LAMP5,
NDUFB4P6, RP11-627D16.2, NPHS2, RPL3P11, AC255093.2, CKM, RP11-15E18.5, CLDN8, SPRR2C, SPRR2D, BNIP3P41, IBSP, OR7E154P, SSX13P, RP1-62D2.4, KLKP1, ROBO3, HNRNPA1P22, RP11-161N3.3, LIPI, MYBPC3, MYH7, RP1-241P17.7, CCNQP3, AC008264.4,
RP11-124G5.2, MTRF1LP1, RIPPLY2, CTD-2367A17.1, LORICRIN, RP4-796I17.5, MTND3P25, RP11-123J14.4, CENPUP2, CTC-412M14.5, TRAV35, SMYD1, CTC-344H19.6, TMSB4XP8, ZSCAN22, PTX4, RP11-973N13.5, RP11-532L16.1, ASB5, AC016727.3, SPOCK3, PRM3, ALX4, RP11-187C18.4, RPSAP37,
SDCBPP1, CELF3, RP3-393P12.1, H2AZP6, XIRP1, BRF2, ARHGAP1, RP11-1060J15.5, CH17-164J11.1, DCHS2, SOST, CDC42P1, LSM3P5, YBX1P9, CLCN3P1, UBTFL8, KLK2, RP11-10I6.2, IL20, OR7E94P, COL11A2, RP11-375A20.1, CYP4F30P, KLK15, RP4-635A23.4,
RP4-633I8.3, MTATP6P25, IGKV1D-12, CLEC4GP1, CIMIP2B, LRRC3B, PGM5, RP11-357G3.2, RPL39P18, ATG13, CADPS, C5orf47, AC000041.10, RP11-231P20.5, WFIKKN2, RBMX2, HPF1, RP11-1G11.2, COX4I2, AL355480.3, SYNPO2L, AARD, CHSY1, LEF1, CKMT2,
RASL11B, RP11-974F13.1, IFT22, CCT4P2, RP11-216M21.4, FAM86FP, NHP2P1, RP11-814E24.1, STON1-GTF2A1L, SLC7A8, RP11-330M2.3, RP11-458I4.2, INSC, RP11-629O1.3, ARL14EP, IGIP, RP11-187C18.3, RP11-58A11.2, RPL6P8, FOXD4L5, CYP4F34P, RP11-611L7.2, NPM1P30, C2CD2, TXLNB,
MUCL1, MAGOH3P, DAZ4, SMAD6, RAB28P1, MAPK7, CTC-459F4.6, CD8B2, TRAV8-6, RPS7P7, RP11-335L23.2, UPF3AP3, RPL15P18, SMCO1, PHF1, CTNNA2, OR7E157P, VSIG8, OPN1LW, CDRT15L2, GRIK3, RP11-788A1.1, SP7, RP11-252I14.1, RP11-142L1.3,
PLPP1, HNRNPKP2, GABRA1, TTC8, YBX1P6, CTA-276O3.4, AC094019.4, RPS26P2, BRINP1, AC098831.4, RP1-308E4.1, RPL4P1, CH507-9B2.9, GLULP5, ABCC6P2, CNR1, RP11-149F8.3, CHRNB4, PPP1R3A, CTD-2651B20.2, ACRV1, RP11-413E1.2, DNAI2, RP11-482L11.1, AC138744.2,
CCT6B, METTL16, SLC25A15P3, RP11-96A1.4, SCAI, IL13, RP11-216P6.2, RPL12P29, CYP4F35P, RP11-420L9.2, C1QTNF7, RPS3AP54, AC007347.1, RP1-140J1.4, SLC25A36P1, OGN, RP11-178C3.6, RIIAD1, RP11-46B11.2, RP11-80N2.2, RP4-593M8.1, SPDYE17, CTD-3074O7.7, ELN, RPL31P58,
WBP1LP7, HMGN1P13, ANTXR1, FIBIN, APCDD1, RPL7L1P1, AC005776.1, RP11-585F1.6, GABRA5, RPL9P30, KRI1, RP11-2H8.4, AC009961.5, DEPP1, RP11-15B17.2, C22orf42, RP11-211N8.6, AC019206.1, GEM, RP11-261B23.1, GRID2IP, ASB7, CYTH3, TOX4P1, RPL7P24

Transcription factor: NR2E1 (nuclear receptor subfamily 2 group E member 1)
